ectodermal cell differentiation
Mus musculus, Gene Ontology annotations

The process in which relatively unspecialized cells acquire specialized structural and/or functional features of an ectodermal cell. Differentiation includes the processes involved in commitment of a cell to a specific fate.

Identifier: GO:0010668
Parent terms: is a cell differentiation; part of ectoderm development
Child terms with annotated genes: ectodermal cell fate commitment (3)
Aspect: biological process
Evidence codes: IEA electronic annotation; IMP mutant phenotype

Genes annotated directly (3):
- Vps52 (VPS52 GARP complex subunit): acts upstream of or within, IMP PMID:23142660
- Erf (Ets2 repressor factor): acts upstream of or within, IMP PMID:17502352
- Itga6 (integrin alpha 6): involved in, IEA

Further genes annotated to more specific terms (3):
Elf5, Ets2, Pou5f1
